# ML086 Analog

Organism: Homo sapiens
Source: Probes & Drugs

Targets (4):
- APOBEC3G (apolipoprotein B mRNA editing enzyme catalytic subunit 3G): biochemical pActivity 4.81
- G6PD (glucose-6-phosphate dehydrogenase): biochemical pActivity 4.78
- MPI (mannose phosphate isomerase): biochemical pActivity 5.51
- PMM2 (phosphomannomutase 2): biochemical pActivity 4.06
